# TG(14:0/20:4(5Z,8Z,11Z,14Z)/22:6(4Z,7Z,10Z,13Z,16Z,19Z))

Organism: Homo sapiens
Source: Harmonizome dataset HMDB Metabolites of Enzymes
Set type: metabolite
Association: protein-metabolite associations by manual literature curation
Measurement: association by literature curation

Genes (34):
DGAT2, MOGAT1, MGLL, APOC3, CPT1B, DGAT1, LIPG, CPT2, LIPF, CETP, CEL, APOA4, APOA5, LIPE, SLC27A1, PNPLA4, MTTP, MOGAT3, PNLIPRP1, PNPLA3, PLB1, APOB, CPT1A, LIPA, APOE,
CD36, LPL, APOA1, PNLIP, LIPC, MOGAT2, CES1, PNLIPRP2, P4HB

Link: http://www.hmdb.ca/metabolites/HMDB42659
